ZNF621 (zinc finger protein 621)
Homo sapiens, ChEA3 tissue library, breast

Content: genes co-expressed with the factor in samples of this tissue

Co-expressed genes (300):
ZNF562, SHPRH, TIGD1, ATXN3, POLR1HASP, NOPCHAP1, ZNF37BP, LRIG2, INTU, RP11-504P24.3, REL, ZNF37A, ADAM32, CLN5, GK5, CFLAR, ODF2L, RPAP2, ASB3, ZNF445, FRK, HLA-DQA1, BMS1P1, PLEKHA5, ANKRD36BP2,
SFT2D2, MTRFR, AGO3, WDPCP, CSPG4P12, ZNF891, APOL4, MIPOL1, FAM241A, CCDC144A, ZNF280D, ATP9B, PUS7L, FBXL2, CFAP69, ICE2, UBN2, N4BP2L2, LCLAT1, ZNF493, SZT2, KPNA5, ERVW-1, ZNF264, ZNF471,
CCDC125, RP11-1023L17.1, SULT1B1, EP400P1, BLOC1S6, TMEM212, ZSCAN30, XRCC2, ALG11, ZNF519, REV3L, ORC4, CYB5R5, MORC4, PHC3, CDKL5, ANGEL2, B4GALNT2, MDM4, FSIP2, NPIPB4, FTO, MYLK3, ACOT11, ARL17A,
MPV17L, TMEM45A, FCRL5, NEDD4, ASTN2, PPIP5K2, TBC1D32, TCAF2, TCTN1, ZNF506, CYB5R4, STK33, ZNF154, FGF13, OPHN1, PARP15, TOGARAM2, FAM228B, GABPB2, KLRD1, ZNF440, LIMD1, RP11-124L9.2, CCDC122, MTO1,
FBXO15, PCDHA4, SLFN12L, AC024560.3, SLC35E3, AL023806.1, ADCY2, HACE1, SPDYE16, SMG1, AAK1, CACNB4, UNC80, DNAJC10, DDHD1, HOOK3, AKR1B15, GOLGA2P5, DIP2C-AS1, TOR1AIP2, ZNF571, RPS6KA5, ZNF814, SMAD2, KIAA1328,
SCAI, ZNF670-ZNF695, CECR7, CCDC169, CYP3A5, SHISA9, WTIP, MAPKAPK5, HEMK1, MBD5, UGGT2, ABCC9, HTN1, RP11-453N18.1, FNTA, CCDC30, SCAND2P, ZNF439, RP11-484L7.2, INTS6, TTC34, PEAK1, ZNF605, AC109486.1, SPTLC3,
ASPA, MMS22L, C4orf36, HELB, COL28A1, ZNF793, ARL10, CCDC144BP, BMS1P2, XPNPEP3, AL136097.1, CRYBB2P1, ATP10B, PGBD2, TFPI, AC004813.1, RP11-153M7.3, LINC02210, ZBTB37, NKTR, EFHC1, INO80D, ABI2, CYSLTR1, ATXN2,
TMEM182, ZNF480, SBF2, RGPD5, AC073333.1, EYS, EPPIN, DYNAP, CCDC90B, ALPK1, C2orf92, THAP6, LRRK1, GSG1, ZNF667, GALR1, SLC35A3, CYP46A1, C4BPB, WASH5P, ZNF383, ZKSCAN3, EPB41L4A, MSH5, RP11-455G16.1,
ZNF8, NPHP3, CAPS2, GYG2P1, SCART1, IGFL4, TPM3P9, INO80C, RP11-111M22.2, ZC3H11D, AC009060.1, TRMT9B, ADAMTSL3, KANSL1L, DNAL1, NBPF9, VPS13B, PPP5D1P, CA5A, ARHGAP28, STARD9, CHST12, BAZ2B, ASH1L, KATNAL2,
CCDC171, ZNF611, AC017081.1, AC017081.3, MAB21L3, SLC25A16, CCDC66, DGKH, RASEF, GNRHR2, GADL1, ATM, GLIPR1L2, LYRM7, LPP, ABCA9, L2HGDH, ARID1B, KMT2A, POU5F2, AL354822.1, HSD17B2, ZNF43, EFCAB6, HLA-L,
TYW5, ATP6V0A2, ANKRD20A19P, RP11-749H20.3, CTCFL, CCDC180, TEX35, DNAH14, PGM5P2, TMEM192, ARHGAP15, ZNF773, ZNF619, DMAC2L, KANSL1, AC079753.4, CFAP54, ANKLE2, ARL17B, RAD51D, AF111168.1, KCNV1, AFG2A, GSTO2, KCNC4,
AC007040.11, XKR9, AP002962.1, GPATCH2L, NPAP1, OLA1P3, NAV3, PROSER3, VPS53, CMSS1, SLC38A6, TSEN2, NR2C2, TMEM106B, CHD2, MCF2L2, AC000367.1, LRRC37A2, TMC2, SRGAP1, CLASP2, USP33, ZNF549, RP11-313J2.1, HINFP
